Organism: Homo sapiens
Source: Enrichr library Rummagene signatures
Set type: gene sets mined from supplementary tables of open-access papers
Resource: https://rummagene.com/

Labelled up (20):
HS3ST1, PAPSS1, ALDH3B2, SLC16A3, PC, PLCD3, SLC1A7, GFPT2, CD38, DGKH, DHDH, ALDH3B1, PIK3CD, MGAT4B, FUT2BP, DHRS3, FUT2, PAFAH1B3, PDE9A, PIK3CG

Set: PMC10338540-41416 2023 2282 MOESM3 ESM.xlsx-Cluster 2 Hyper up-ACOT7
Study: PMC10338540
